GO term: clathrin-cargo adaptor activity
Species: Gallus gallus
Database: Gene Ontology annotations
Description: Bringing together a cargo protein with clathrin, responsible for the formation of endocytic vesicles.
Identifier: GO:0035615
Synonyms: clathrin adaptor activity; clathrin-associated adaptor activity
Parent terms: is a cargo adaptor activity
Aspect: molecular function
Evidence codes: IBA biological aspect of ancestor; IEA electronic annotation

Genes annotated directly (2):
- AP2B1 (adaptor related protein complex 2 beta 1 subunit): contributes to, IEA
- DAB2 (DAB adaptor protein 2): enables, IBA; IEA

Genes annotated directly: enables, IBA (8):
- AP1G1 (adaptor related protein complex 1 gamma 1 subunit)
- AP1M1 (adaptor related protein complex 1 mu 1 subunit)
- AP2M1 (adaptor related protein complex 2 mu 1 subunit)
- AP3M1 (adaptor related protein complex 3 mu 1 subunit)
- AP3M2 (adaptor related protein complex 3 mu 2 subunit)
- AP4M1 (adaptor-related protein complex 4, mu 1 subunit)
- STON1 (stonin 1)
- STON2 (stonin 2)

Genes annotated directly: enables, IEA (7):
- AP1S2 (adaptor related protein complex 1 sigma 2 subunit)
- AP1S3 (adaptor related protein complex 1 sigma 3 subunit)
- AP2A2 (adaptor related protein complex 2 alpha 2 subunit)
- AP2S1 (adaptor related protein complex 2 sigma 1 subunit)
- HIP1R (huntingtin interacting protein 1 related)
- LDLRAP1 (low density lipoprotein receptor adaptor protein 1)
- LOC107050649 (AP-1 complex subunit sigma-1A-like)
